Organism: Danio rerio
Source: Alliance of Genome Resources curated wild-type expression
Aspect: zebrafish anatomy

Genes expressed here (4):
- wtip (WT1 interacting protein): (Hatching:Long-pec, immunohistochemistry) PMID:27484451; (Hatching:Long-pec, RNA in situ) PMID:27484451
- tcf21 (transcription factor 21): (Hatching:Long-pec, RNA in situ) PMID:27484451
- tbx18 (T-box transcription factor 18): (Hatching:Long-pec, RNA in situ) PMID:26770887; (Hatching:Long-pec, RNA in situ) PMID:27484451
- wt1a (WT1 transcription factor a): (Pharyngula:Prim-25, RNA in situ) PMID:30650362; (Hatching:Long-pec, RNA in situ) PMID:27484451; 1 more

Structure: proepicardial cluster
Transient cluster of cardiac progenitor cells that develops adjacent to the heart and migrates onto the heart to form the epicardium.  Proepicardial clusters in Zebrafish form on the pericardial wall, adjacent to the atrioventricular (AV) junction and near the venous pole.
Identifier: ZFA:0005808
Synonyms: proepicardial organ; proepicardium
Parent terms: is a portion of tissue; part of cardiovascular system
